Progenitor cells, Patellar tendon
Mus musculus, singleCellBase

Subtypes: Fibro-adipogenic progenitors
Papers: A Tppp3+Pdgfra+ tendon stem cell population contributes to regeneration and reveals a shared role for PDGF signalling in regeneration and fibrosis
Tissue: Patellar tendon

Markers, PMID 31768046 (2):
- Ly6a (lymphocyte antigen 6 family member A)
- Pdgfra (platelet derived growth factor receptor, alpha polypeptide)
